autosomal dominant hypophosphatemic rickets
Homo sapiens, Rat Genome Database disease ontology annotations

A rickets characterized by low levels of serum phosphate and elevated levels of ALP and phosphaturia and that has material basis in autosomal dominant inheritance.

Identifier: DOID:0050948
Synonyms: ADHR; autosomal dominant hypophosphatemia; hypophosphatemic rickets, dominant; vitamin D-resistant rickets, autosomal dominant
Parent terms: is a autosomal dominant disease; is a Familial Hypophosphatemic Rickets
Evidence codes: EXP inferred from experiment; IAGP association of genotype and phenotype; ISS sequence or structural similarity

Genes annotated directly (1):
- FGF23 (fibroblast growth factor 23): EXP from CTD; IAGP from ClinVar; IAGP from OMIM; 7 more
